Organism: Drosophila melanogaster
Source: TFLink, small- and large-scale evidence

Targets (1):
- kni (knirps)

Transcription factor: His2B
